ZNF587B (zinc finger protein 587B)
Homo sapiens, ChEA3 tissue library, hematopoietic

Content: genes co-expressed with the factor in samples of this tissue

Co-expressed genes (300):
AC037459.4, SETP12, MYL6P1, RP11-45H22.1, RP11-557B9.1, RP11-443F16.1, SNRPGP11, CTA-253N17.1, RP11-640N20.5, RP11-566F5.2, CTC-398G3.2, ANGPTL7, RP11-130N24.2, MYRIP, IGHV3OR16-11, RP11-11M20.2, PLPP6, RP11-386M24.4, RP11-401F2.2, TUBB4AP1, RP11-184B22.2, RP11-430H12.2, LMNTD2, RP11-927P21.4, DND1P1,
MTCYBP17, AC140076.1, DDIAS, C17orf100, AC073464.11, RP11-401E14.3, REREP2Y, DEFB105B, RP11-359M6.2, ZNF300, NPM1P37, RP11-1415C14.4, AP000662.9, AL365181.1, SAMD11P1, CCDC146, CALM2P4, RP11-117N2.2, AC006014.7, CTD-2248H3.1, NQO2, RNF103, ST13P16, TUBBP10, RPL23AP64,
RP11-58A17.2, KLRA1P, CFAP58, RP11-568J23.7, RP11-697N18.2, TMPRSS11GP, HNRNPA1P20, AL139333.1, RP11-460N20.4, HNRNPCP1, RP11-438O11.1, ATP5PBP2, AP000295.9, DHX40P1, F7, RPL7P29, RP11-700F16.2, SLC12A1, LYSMD1, ACTG1P20, RP11-241M13.2, SHOC2, HNRNPA1P11, NPB, AC007790.4,
PGM2, CTC-554D6.1, UNGP3, DUX4L47, UBE2Q2P8, HPS3, RP11-651P23.4, CNN2P1, SHPRH, ZNF652, RP11-77I22.4, RP11-536C10.1, MORF4L1, NOBOX, RUNDC3B, ARMC3, SNRPEP9, CMTM8, TUBBP9, ZNF497, CCDC77, RP11-33A14.3, TICAM2, CDC23, RP4-801G22.3,
PMS2P4, HSPA8P4, MDH1B, RP11-583F2.1, CYP20A1, OR3A1, RRP9, PDCD2L, WDR76, CH17-124M20.1, GRIK1, DR1, LEO1, RP11-2P2.1, CYCSP35, HNRNPA1P26, MAPRE1P1, RPS24P14, RP11-278L15.7, METTL4, C5orf22, CYCSP2, RPS16P8, CR848007.2, NUTF2P8,
RP11-188I24.1, RP11-46D6.4, BX004987.1, RP11-646I19.1, CDYL, RP13-395E19.4, RP11-351I24.3, LTV1, KLHL31, USP9X, RAG2, CTD-2017C7.3, CTD-2290P7.1, RP11-747H12.7, CCT6B, PPIAP30, CTA-246H3.8, SLC2A3P1, RIMKLBP2, TBC1D20, RP11-464I4.1, SULT1A3, AL021546.6, PNPO, MIPEP,
RP11-630D6.1, XK, PAICSP1, RPSAP26, SUV39H2, VPS13B, IGLJ2, IGHV3OR16-10, ENTPD5, TTC9C, RPA2, RPLP1P6, ELAPOR2, ELOCP28, DNAJC2, DNAJC19P5, PIGV, GON4L, CTB-158E9.2, DUX4L37, ZIK1, RP11-793H13.10, LRIF1, GDPD2, NME9,
LILRA2, ODAD2, RPS10P2, POU6F2, U2SURP, ZNF174, ADAT2, AC125232.1, NECAP2, EOLA1, MAGOH2P, HNRNPA1P76, BNIP3P16, RP11-553L6.3, TPTE2P6, SRBD1, NUP58, HNRNPA1P58, RNF113B, ICA1L, CTD-2331H12.8, URGCP-MRPS24, SPDYE10, CEP162, GSTA5,
RPL23AP6, UQCRHP3, ZNF621, MORF4L1P1, SEC24A, FNDC5, PKP4P1, RPL31P20, GLT8D1, VPS16, MRPL22, TMEM238L, FGF22, RPSAP55, RP11-302K17.3, RPL5P28, CBX3P9, ALG1L1P, UBL7, DMRTC2, HNRNPA3P11, RP11-809N8.6, AC003002.4, ZNF124, RP11-382N13.3,
SAYSD1, MTFR1L, AC008753.3, SLCO6A1, CYB561D2, SDF2, RP11-404P21.8, FBXO11, DUXA, PRSS51, NHEJ1, RP11-1057N3.2, CEP83, LDHAL6A, CTD-2583A14.10, HNRNPA1P66, HNRNPH1P1, GNG3, DUX4L46, RP11-2H8.3, STX17, TRAV8-3, CTD-2521M24.13, DNAJC19, RP11-92K2.2,
HNRNPDLP2, ETV6, RP11-342L8.2, KANSL1L, RP11-155G14.5, SLC25A15, VSTM2A, EPCAM, HOOK1, HMGB1P37, KIAA1586, PMS2P3, PAXIP1, SEC24C, PIK3C2A, RP11-193H5.7, TMEM8B, CNIH4, HMGN2P46, TUBBP1, ANKRD26, CBX5, ZNF365, AC009060.2, AC016691.2,
LMLN, C3orf49, COBLL1, RP11-798G7.4, IQCF3, PRMT9, SETP15, CTD-3107M8.1, RP11-764I5.1, YIPF1, FSD1L, PRKAR2B, CKAP2L, IPO7P1, RP4-669P10.19, RPS10P3, ARFGEF3, RP11-995C19.2, CAPZA1, ZNF143, NPHP3, AC141586.5, RP11-483G21.3, RNF43, RP11-107F6.4
